Organism: Homo sapiens
Source: miEAA, miRTarBase mature

microRNAs (7):
hsa-miR-6761-5p, hsa-miR-545-3p, hsa-miR-512-5p, hsa-miR-1305, hsa-miR-29b-2-5p, hsa-miR-6777-3p, hsa-miR-4275

microRNA set: FCGR2A
